Organism: Homo sapiens
Source: Enrichr library Rummagene kinases
Set type: gene sets mined from supplementary tables of open-access papers
Resource: https://rummagene.com/

Genes (12):
- BOC (BOC cell adhesion associated, oncogene regulated)
- CD99L2 (CD99 molecule like 2)
- CRTAP (cartilage associated protein)
- EGR1 (early growth response 1)
- FZD7 (frizzled class receptor 7)
- GNB3 (G protein subunit beta 3)
- JAM3 (junctional adhesion molecule 3)
- LARP6 (La ribonucleoprotein 6, translational regulator)
- LIMS2 (LIM zinc finger domain containing 2)
- PDZRN3 (PDZ domain containing ring finger 3)
- RTL6 (retrotransposon Gag like 6)
- STAC (SH3 and cysteine rich domain)

Gene list: PMC4141782-pone.0105522.s004.xls-RIPK2-Unnamed 1 RIPK2
Study: PMC4141782
